Pathway: tetrahydrofolate salvage from 5,10-methenyltetrahydrofolate
Species: Homo sapiens
Database: Biocyc, Enrichment Map gene sets
Identifier: PWY-6613

Genes (2):
- MTHFD1 (methylenetetrahydrofolate dehydrogenase, cyclohydrolase and formyltetrahydrofolate synthetase 1)
- GART (phosphoribosylglycinamide formyltransferase, phosphoribosylglycinamide synthetase, phosphoribosylaminoimidazole synthetase)
